Organism: Homo sapiens
Source: ChEA3 tissue library, heart
Content: genes co-expressed with the factor in samples of this tissue

Co-expressed genes (300):
PDGFD, CBFA2T2, SSBP2, AFDN, ZNF445, NKTR, AGO3, HIP1, ZSCAN30, RREB1, ARL10, MTR, SOS1, KMT2E, ANKRD10, PCDHA4, SON, COL14A1, TTC28, NSD3, ARHGAP31, PCDHB9, ALPK2, WASH5P, RBMS1,
DENND5B, SENP7, PNISR, CACHD1, ATF7IP, PTPRD, PCDHB19P, DICER1, ZNRF2, REV3L, TUT4, UBN2, MTMR4, DDX17, RGPD5, ZNF606, TNRC6B, MPDZ, MAN1C1, ASH1L, CHD2, TFDP2, SPTBN1, ZNF587, ZXDC,
SYNE2, ZKSCAN8, SETBP1, RALGAPA2, ZNF431, SIPA1L2, BOD1L1, GOLIM4, FIGN, CHD6, ELF2, MDM4, RBM33, MEIS2, BLTP1, ZNF704, PBX1, NDNF, PHC3, ZNF84, KAT6B, SLK, SYTL1, UNC5C, PCDHB13,
POTEE, ZFYVE16, ENOSF1, MRTFB, RNPC3, WDR27, FOXJ3, RGPD2, JMJD1C, SPG11, KMT2C, BTAF1, LINC02210, KCTD12, OGT, LRCH1, PCDHB15, SEMA6D, TARBP1, KANSL1, KIF13A, ZNF652, PCDHB14, PCDHGB7, MAF,
DDX6, BDP1, ZNF197, NPHP3, NR2C2, MYO9A, INTS3, XPO4, PALM2AKAP2, PDE6A, PI4KA, ERC1, LTBP1, COBLL1, PJA2, RAPGEF2, WDFY3, SLC3A1, NYNRIN, EDNRA, STK3, NCOR1, TSC22D2, PCDHGB4, ZNF318,
RUFY3, VPS54, MTSS1, CAPN7, GOLGA8A, PTCHD1, CELSR1, N4BP2L2, GALC, PRDM16, AFF1, ZNF426, NOVA1, LRRC57, CDK5RAP2, ZNF33A, MAGI2, ADAMTS19, ZNF429, ZNF37BP, RGS12, PURB, C15orf40, SULT2A1, ZBTB25,
AGO4, CCNT2, EMSY, MBD5, NOD1, NCBP3, ZNF436, MSI2, PCDHAC2, TAS2R4, C8orf44, RP11-823P9.3, TCEANC2, ICE2, MAP3K2, ADAMTS9, ANKRD16, RNF144A, FGF13, NIPBL, PLXNA4, ANKRD36, NRXN1, CACNA1G, RP11-437B10.1,
DGKH, ANKRD17, ASB3, BMPR1A, MARCHF6, PDS5B, SMC5, OGA, ZNF26, CEP57, ZNF594, PPP1R9A, RPL32P3, DNHD1, SETX, PCDHA10, ARGLU1, ARPIN, KIF21A, ZNF780B, HOOK1, ZNF91, MKLN1, ZC3HAV1L, HECTD1,
BRD10, UBR4, SH3YL1, SF3B1, TGFBR3, MED28, KIF26B, SOBP, CHD4, TNFRSF19, ZKSCAN3, NCOA2, FREM2, ZNF141, ZBTB44, ZNF776, SZT2, PRKCH, ATAD2B, UBXN7, ALG13, CEP43, ATM, ZNF793, PRRC2B,
RSPH3, SMAD9, SMAD2, PTPRG, ITSN2, PRDM11, NBPF19, HERC1, UBR5, SLC60A2, HELB, CEP350, SETDB2, KCNQ5, ANGPT1, PCDHGB6, PLEKHH1, BMP5, LATS1, NUFIP2, CACNA1D, ALG9, DZIP3, MIDEAS, AKAP9,
CRYZL1, DCAF7, ANKRD26, NBAS, SELENOP, RBSN, POGK, LONP2, SULT1C2, HACE1, TRMT10B, ZNF841, DENND4C, CABIN1, AC006978.6, GPALPP1, KDM4C, TRANK1, CDK13, DUSP16, PROM2, KLHL15, KLF2P1, ATRX, SORCS1,
GOLGB1, RANBP2, ZNF507, SPEF2, USF3, EPHA3, KLF12, BMPR2, RP11-619A10.1, FMR1, PNMA8A, PCDHB12, NFATC2, BIRC6, GIGYF2, ERCC6L2, TASOR, C3orf70, SDK1, DDHD1, COL11A2, SCAND2P, CNTN5, RBFOX2, ABI2

Transcription factor: TSHZ2 (teashirt zinc finger homeobox 2)
